Set: Stenosis
Species: Homo sapiens
Database: Harmonizome dataset DisGeNET Gene-Disease Associations
Link: https://www.disgenet.org/browser/0/1/0/C0520725
Set type: disease
Association: gene-disease associations curated from genetic association studies
Measurement: genetic association by data aggregation from genome-wide association and other genetic association studies

Genes (82):
- RAD51 (RAD51 recombinase)
- IL6 (interleukin 6)
- PIGT (phosphatidylinositol glycan anchor biosynthesis class T)
- MECP2 (methyl-CpG binding protein 2)
- CFTR (CF transmembrane conductance regulator)
- RFWD3 (ring finger and WD repeat domain 3)
- CPLX1 (complexin 1)
- CTLA4 (cytotoxic T-lymphocyte associated protein 4)
- UBE2T (ubiquitin conjugating enzyme E2 T)
- FGFRL1 (fibroblast growth factor receptor like 1)
- SETBP1 (SET binding protein 1)
- SF3B4 (splicing factor 3b subunit 4)
- POR (cytochrome p450 oxidoreductase)
- BRCA2 (BRCA2 DNA repair associated)
- FANCM (FA complementation group M)
- UBXN2B (UBX domain protein 2B)
- LAMC2 (laminin subunit gamma 2)
- PALB2 (partner and localizer of BRCA2)
- FANCG (FA complementation group G)
- CSF2 (colony stimulating factor 2)
- MAFB (MAF bZIP transcription factor B)
- NPPC (natriuretic peptide C)
- NTRK1 (neurotrophic receptor tyrosine kinase 1)
- FANCC (FA complementation group C)
- FANCB (FA complementation group B)
- BRCA1 (BRCA1 DNA repair associated)
- CTBP1 (C-terminal binding protein 1)
- CDC45 (cell division cycle 45)
- HNRNPD (heterogeneous nuclear ribonucleoprotein D)
- CX3CR1 (C-X3-C motif chemokine receptor 1)
- PVR (PVR cell adhesion molecule)
- COL25A1 (collagen type XXV alpha 1 chain)
- IL23R (interleukin 23 receptor)
- FPR2 (formyl peptide receptor 2)
- FLNA (filamin A)
- EDNRA (endothelin receptor type A)
- PORCN (porcupine O-acyltransferase)
- TBCE (tubulin folding cofactor E)
- RARB (retinoic acid receptor beta)
- COL7A1 (collagen type VII alpha 1 chain)
- BRIP1 (BRCA1 interacting DNA helicase 1)
- MAD2L2 (mitotic arrest deficient 2 like 2)
- B3GLCT (beta 3-glucosyltransferase)
- FANCE (FA complementation group E)
- FANCD2 (FA complementation group D2)
- NUP37 (nucleoporin 37)
- SOST (sclerostin)
- NSD2 (nuclear receptor binding SET domain protein 2)
- GATA1 (GATA binding protein 1)
- FANCI (FA complementation group I)
- ERCC4 (ERCC excision repair 4, endonuclease catalytic subunit)
- CDH11 (cadherin 11)
- HLA-DPB1 (major histocompatibility complex, class II, DP beta 1)
- GMNN (geminin DNA replication inhibitor)
- SIX5 (SIX homeobox 5)
- TTC7A (tetratricopeptide repeat domain 7A)
- EYA1 (EYA transcriptional coactivator and phosphatase 1)
- FAM111A (FAM111 trypsin like peptidase A)
- STRA6 (signaling receptor and transporter of retinol STRA6)
- SLX4 (SLX4 structure-specific endonuclease subunit)
- MED12 (mediator complex subunit 12)
- FANCL (FA complementation group L)
- PTPN22 (protein tyrosine phosphatase non-receptor type 22)
- TBX15 (T-box transcription factor 15)
- PRTN3 (proteinase 3)
- MAP3K7 (mitogen-activated protein kinase kinase kinase 7)
- RAD51C (RAD51 paralog C)
- CCNH (cyclin H)
- FOXF1 (forkhead box F1)
- XRCC2 (X-ray repair cross complementing 2)
- RPL26 (ribosomal protein L26)
- CAMP (cathelicidin antimicrobial peptide)
- FGFR2 (fibroblast growth factor receptor 2)
- CD8B (CD8 subunit beta)
- SIX1 (SIX homeobox 1)
- FANCF (FA complementation group F)
- LETM1 (leucine zipper and EF-hand containing transmembrane protein 1)
- HLA-DPA1 (major histocompatibility complex, class II, DP alpha 1)
- FANCA (FA complementation group A)
- MTAP (methylthioadenosine phosphorylase)
- NOD2 (nucleotide binding oligomerization domain containing 2)
- CHN1 (chimerin 1)
